Organism: Xenopus tropicalis
Source: Alliance of Genome Resources disease annotations
Evidence codes: IEA electronic annotation

Associated genes (1):
- hdac6 (histone deacetylase 6): implicated via orthology, IEA based on HDAC6 (Hsa)

Disease: chondrodysplasia with platyspondyly, distinctive brachydactyly, hydrocephaly, and microphthalmia
A syndrome characterized by chondrodysplasia associated with other features including intrauterine growth retardation, hydrocephaly, macrocephaly, frontal bossing, microphthalmia, small low-set ears, and short flat nose that has material basis in heterozygous mutation in the HDAC6 gene on chromosome Xp11.23.
Identifier: DOID:0112106
Synonyms: X-linked dominant chondrodysplasia, Chassaing-Lacombe type; X-linked dominant chondrodysplasia-hydrocephaly-microphthalmia syndrome
Parent terms: is a brachydactyly; is a X-linked chondrodysplasia punctata 2; is a microphthalmia; is a hydrocephalus
